Neuroblastoma
Homo sapiens, Enrichr library Rare Diseases AutoRIF Gene Lists

Set type: genes associated with a disease
Resource: https://amp.pharm.mssm.edu/geneshot/

Genes (102):
ADAM10, ALK, APOE, APP, ARC, ATF4, ATG5, ATM, ATRX, AURKA, BACE1, BAD, BAX, BCL2, BDNF, BECN1, BID, BIRC5, BRAF, C2, C6, CA2, CASP3, CASP8, CCK,
CCNB1, CCND1, CD34, CD4, CD99, CDC42, CDK1, CDK4, CDK5, CDK6, CDKN1A, CXCR4, DDIT3, E2F1, EBP, EFS, EGF, EGFR, EZH2, FAS, GAPDH, GDNF, GFAP, GSK3B, HEBP1,
HIF1A, HMOX1, HPR, KIT, KRAS, LIN28B, LRRK2, MAP2, MAPT, MDM2, MTOR, MYC, MYCN, NFE2L2, NGF, NOTCH1, NPS, NRAS, PARP1, PCNA, PGC, PHOX2B, PI3, PIK3CA, PINK1,
POLE, PRKN, PSEN1, PTEN, PTGS2, RAC1, REN, RET, RHO, RHOA, RIDA, SCT, SIRT1, SNCA, SOD1, SOX2, SP1, SRC, STAT3, TAT, TERT, TG, TNF, TP53, TPM3,
TRPM2, VEGFA
